Gene set: hexabrominated diphenyl ether 153
Species: Homo sapiens
Database: Harmonizome dataset CTD Gene-Chemical Interactions
Link: http://ctdbase.org/detail.go?type=chem&acc=C517828
Set type: chemical
Association: gene-chemical associations by manual literature curation
Measurement: association by literature curation

Genes (7):
- SLCO2B1 (solute carrier organic anion transporter family member 2B1)
- ESR2 (estrogen receptor 2)
- AHR (aryl hydrocarbon receptor)
- CYP1A1 (cytochrome P450 family 1 subfamily A member 1)
- ESR1 (estrogen receptor 1)
- AR (androgen receptor)
- PGR (progesterone receptor)
